# atrichia with papular lesions

Organism: Mus musculus
Source: Alliance of Genome Resources disease annotations
Evidence codes: IEA electronic annotation; TAS traceable author statement

An alopecia characterized by irreversible hair loss during the neonatal period on all hear-bearing areas of the body followed by development of papular lesions all over the body that has material basis in mutations in the HR gene on chromosome 8p21.3.

Associated genes (2):
- Hr (Hr, lysine demethylase and nuclear receptor corepressor): implicated, TAS (Hr<rh-8J>) PMID:9799606; TAS (Hr<rhsl>) PMID:15955095 | implicated via orthology, IEA based on HR (Hsa)
- Odc1 (ornithine decarboxylase, structural 1): implicated, TAS (Tg(K6ODCtr)55Tgo) PMID:10772389

Identifier: DOID:0060689
Synonyms: APL; papular atrichia
Parent terms: is a autosomal recessive disease; is a vesiculobullous skin disease; is a alopecia
